Gene list: LN319
Species: Homo sapiens
Database: Harmonizome dataset CCLE Cell Line Gene CNV Profiles
Description: Anaplastic astrocytoma cell line. (BRENDA Tissue and Enzyme Source Ontology, BTO_0002215)
Set type: cell line
Association: gene-cell line associations by copy number variation of gene across cell lines
Measurement: copy number variation by microarray

High copy number (232):
LOC100506801, CROCC, C1QA, C1QB, MIR4684, C1QC, EPHA8, TEX46, MIR3115, MIR4253, LDLRAD2, EPHB2, KDM1A, RAP1GAP, LUZP1, ALPL, USP48, HSPG2, FAM43B, HP1BP3, MUL1, CAMK2N1, SH2D5, KIF17, LINC01141,
PINK1, DDOST, EIF4G3, ECE1, WNT4, MIR548AC, OSBP2, VWA5B1, PADI6, PADI4, RCC2, SDHB, PADI2, PADI1, PLCD3, PADI3, MIR4632, ZBTB40, OGFOD3, PLA2G2D, PLA2G2F, PLA2G5, UBXN10, PLA2G2C, PLA2G2A,
TAS1R2, ALDH4A1, MIR4695, KLHDC7A, PAX7, AKR7A2, SLC66A1, EMC1, LOC100506730, MRTO4, AKR7A3, PLA2G2E, OTUD3, IGSF21, ACTL8, ATP13A2, MFAP2, ARHGEF10L, HTR6, NBL1, MICOS10, MICOS10-NBL1, RNF186, TMCO4, CAPZB,
LINC00339, PRDM2, KIAA2013, PLOD1, MIIP, MFN2, TNFRSF8, LOC100133286, DRAXIN, FBXO6, MAD2L2, FBXO2, DISP3, AGTRAP, MTHFR, RNU6-48P, CFAP107, AADACL4, DHRS3, TNFRSF1B, AADACL3, PRAMEF12, CDA, PRAMEF11, UBR4,
AKR7L, CROCCP2, NBPF3, CDC42, PDPN, NPPB, NPPA-AS1, NPPA, CLCN6, DFFA, CENPS-CORT, CORT, CENPS, ANGPTL7, MTOR-AS1, UBIAD1, LRRC42, LOC400736, FBXO44, CPLANE2, ARHGEF19, SPATA21, VPS13D, PRAMEF1, OR11H2,
CELA3A, NBPF1, SAGE1, OR4K1, OR4K5, OR4M1, OR4Q3, OR4K2, NMNAT1, OR4N2, LRRC38, NECAP2, PRAMEF16, MTOR, SRM, EXOSC10, RBP7, TARDBP, MASP2, CIROZ, PEX14, SZRD1, FBXO42, CROCCP3, EPHA2,
SPEN-AS1, LZIC, IFFO2, ESPNP, CTNNBIP1, PRAMEF17, MST1P2, UBE4B, PRAMEF14, PRAMEF9, PRAMEF15, PIK3CD-AS1, CASZ1, PGD, MATN3, ZBTB17, SRARP, SPEN, UQCRHL, CTRC, CASP9, CELA2A, CELA2B, EFHD2, TMEM51-AS1,
SLC25A34, AGMAT, FBLIM1, DNAJC16, TMEM82, CLSTN1, PRAMEF19, LOC391003, PIK3CD, FAM131C, CLCNKB, HSPB7, CLCNKA, DDI2, PRAMEF20, HNRNPCL2, CELA3B, ARL4D, FHAD1, CCDC200, TMEM106A, PRAMEF4, PRAMEF10, NBR1, MST1L,
KAZN, POTEH, PLEKHM2, LINC00910, AQP7, ACTG1P4, NFX1, AMY2B, AQP3, LOC649330, HNRNPCL1, NOL6, KRTAP9-8, CHMP5, BAG1, SPINK4, KRTAP9-3, KIF1B, B4GALT1, DNAJA1, KRTAP9-9, KRTAP9-4, SMU1, TMEM51, PRAMEF2,
JAZF1, LITATS1, MIR551A, APTX, MYO18B, HEXIM1, HEXIM2

Low copy number (327):
SNORA4, FETUB, SST, EIF4A2, HRG, SNORA63, DNMT3A, ADIPOQ-AS1, ATR, LOC100131635, MIR1248, AHSG, TBCCD1, LINC01249, LOC100289361, SOX11, ADIPOQ, PLS1, ASB18, PAQR9, LINC01304, CRYGS, LOC100507389, LOC400940, MASP1,
SNORD2, TRPC1, LOC150935, SNORA81, GBX2, SMC6, RFC4, RTP1, RPL39L, RTP4, LOC253573, RTP2, DGKD, BCL6, VPS36, CKAP2, ALG11, UTP14C, MRPS31P5, NEK3, NEK5, CCDC70, DHRS12, THSD1, DLEU7-AS1,
FAM124A, SERPINE3, MIR4703, MIR5693, RNASEH2B-AS1, ATAD2B, NMRAL2P, TRA2B, SENP2, IGF2BP2, IGF2BP2-AS1, TMEM41A, LIPH, DNAJB11, RNASEH2B, U2SURP, ACKR3, SILC1, LOC643387, IFT54, SCLY, PER2, RAB17, DRC11, KNG1,
LOC151174, PSG2, KLHL30, COL6A3, SGSM2, LPP-AS2, HES6, PRLH, ESPNL, FLJ42393, COPS8, NDUFA10, PRR21, OR6B2, OR6B3, CTAGE10P, SPRYD7, WDFY2, MIR3613, KCNRG, TRIM13, INTS6, MIR16-1, DLEU7, ETV5,
LOC283914, PSG10P, LOC100289650, PSG6, PSG1, PSG7, ILKAP, CCL4L2, ERRFI1, CCL4L1, TNFRSF9, TBC1D3C, PARK7, TWIST2, FLJ43879, RBM44, CCL3L3, CCL3L1, PCOLCE2, MIR4440, OTOS, ARL11, EBPL, ATP7B, MIR15A,
KPNA3, MAP3K13, CCDC158, ODAD2, ANKRD30B, DNAAF9, ASB1, GALNT13, PSG11, SPANXN1, ATP10B, ST13P4, LPP, DLEU2, DLEU1, DGKG, LOC284344, PSG4, PSG5, RAMP1, TMEM272, CEP170P1, MLPH, POU6F2, UBE2F,
UBE2F-SCLY, RCBTB1, LOC728323, NDUFAF2, GUCY1B2, PLCL1, LRRFIP1, CC2D2B, LINC00941, IPO8, CAPRIN2, ALLC, DDX11, SINHCAF, FLJ13224, ENTPD1-AS1, KLHL29, TRIM49, OVCH1, MIR3680-1, MIR3680-2, AGAP1, DDX11-AS1, TSPAN11, NAPG,
VAPA, MARCHF8, IGSF11, TWSG1, RALBP1, NDUFV2, TXNDC2, RAB12, PPP4R1, TMTC1, LOC100192426, HDAC4, RAD51B, ANKRD12, FBXO28, DEGS1, MTCL1, ADCYAP1, TYMS, TYMSOS, CLUL1, CETN1, LINC00470, APCDD1, USP14,
THOC1, NDC80, MIR4742, CNIH4, WDR26, CAPN8, LBR, CCDC185, LRRC30, SDK1, METTL4, BROX, MIA3, AIDA, FAM177B, TAF1A, HHIPL2, YES1, MIR320B2, CBX3P2, LINC00668, STUM, ACBD3, LIN9, MIXL1,
PYCR2, LEFTY1, LEFTY2, SDE2, ARHGAP28, SMCHD1, NVL, RNF187, ABCB10, DUSP5P1, ACTA1, NUP133, CBR3-AS1, MYL12B, LINC00526, ROCK1P1, TP53BP2, SRP9, CAPN2, ZNF847P, JMJD4, LOC100130093, WNT9A, MIR5008, SNAP47,
ITPKB, GJC2, IBA57, GUK1, PRSS38, PSEN2, ARF1, WNT3A, MRPL55, C1orf35, MIR3620, H3-3A, LOC727896, LPIN2, MIR3976, TMEM200C, TAF5L, TRIM17, SPHAR, RAB4A, H2BC26, MIR4666A, H3-4, H2AC25, CCSAP,
DLGAP1-AS1, LINC02817, MIR4317, AKAIN1, LINC00667, DLGAP1-AS3, MYL12A, URB2, TRG-AS1, DUSP10, SNORA36B, MIR664A, MIR194-1, IARS2, MIR215, PIEZO2, LYPLAL1, RAB31, ZBTB14, HLX, TGIF1, MYOM1, DLGAP1-AS5, CNIH3, PARP1,
BPNT1, SLC30A10, COQ8A, LINC00210, EMILIN2, TGFB2-AS1, RRP15, ENAH, EPB41L3, EPRS1, TRIM11, LYPLAL1-AS1, ZNF132, MTARC1, DNAH14, VAV2, LAMA1, TLR5, POU6F2-AS1, TMC1, ENOSF1, TGFB2, BATF3, LINC00290, EPHX1,
SUSD4, CFAP144P1
